Disease: ectopic pregnancy
Species: Homo sapiens
Database: Rat Genome Database disease ontology annotations
Description: A female reproductive system disease characterized by the implantation of the embryo outside the uterine cavity.
Identifier: DOID:0060329
Synonyms: eccyesis; ectopic pregnancies; extrauterine pregnancies; extrauterine pregnancy
Parent terms: is a female reproductive system disease; is a Pregnancy Complications
Evidence codes: EXP inferred from experiment

Genes annotated directly (1):
- CRISP3 (cysteine rich secretory protein 3): EXP from CTD PMID:19282327
